Organism: Rattus norvegicus
Source: miEAA, KEGG mature

microRNAs (12):
- rno-miR-146a-5p
- rno-miR-199a-5p
- rno-miR-21-5p
- rno-miR-24-3p
- rno-miR-290
- rno-miR-29a-3p
- rno-miR-34a-3p
- rno-miR-34a-5p
- rno-miR-350
- rno-miR-499-5p
- rno-miR-652-3p
- rno-miR-9a-5p

microRNA set: Th1 and Th2 cell differentiation
